PLEKHA4 (Homo sapiens): relations recorded in curated interaction databases (part 1 of 4)

PLEKHA4 interacts with AAAS (BioGRID) [PMID 31091453]; AACS (BioGRID) [PMID 31091453]; AAMP (BioGRID) [PMID 31091453]; AAR2 (BioGRID) [PMID 31091453]; AARS1 (BioGRID) [PMID 31091453]; AARS2 (BioGRID) [PMID 31091453]; AARSD1 (BioGRID) [PMID 31091453]; AASS (BioGRID) [PMID 31091453]; AATF (BioGRID) [PMID 31091453]; ABCB10 (BioGRID) [PMID 31091453]; ABCB6 (BioGRID) [PMID 31091453]; ABCB7 (BioGRID) [PMID 31091453]; ABCC1 (BioGRID) [PMID 31091453]; ABCC4 (BioGRID) [PMID 31091453]; ABCD3 (BioGRID) [PMID 31091453]; ABCE1 (BioGRID) [PMID 31091453]; ABCF1 (BioGRID) [PMID 31091453]; ABCF2 (BioGRID) [PMID 31091453]; ABCF3 (BioGRID) [PMID 31091453]; ABHD12 (BioGRID) [PMID 31091453]; ABI1 (BioGRID) [PMID 31091453]; ABI2 (BioGRID) [PMID 31091453]; ABL1 (IntAct/BioGRID) [PMID 27229929]; ABR (BioGRID) [PMID 31091453]; ABRAXAS2 (BioGRID) [PMID 31091453].
PLEKHA4 interacts with ABT1 (BioGRID) [PMID 31091453]; ACAA1 (BioGRID) [PMID 31091453]; ACAA2 (BioGRID) [PMID 31091453]; ACACA (BioGRID) [PMID 31091453]; ACACB (BioGRID) [PMID 31091453]; ACAD9 (BioGRID) [PMID 31091453]; ACADSB (BioGRID) [PMID 31091453]; ACAT1 (BioGRID) [PMID 31091453]; ACBD3 (BioGRID) [PMID 31091453]; ACIN1 (BioGRID) [PMID 31091453]; ACLY (BioGRID) [PMID 31091453]; ACOT7 (BioGRID) [PMID 31091453]; ACOT8 (BioGRID) [PMID 31091453]; ACOT9 (BioGRID) [PMID 31091453]; ACP1 (BioGRID) [PMID 31091453]; ACSF3 (BioGRID) [PMID 31091453]; ACSL3 (BioGRID) [PMID 31091453]; ACSL4 (BioGRID) [PMID 31091453]; ACTBL2 (BioGRID) [PMID 31091453]; ACTC1 (BioGRID) [PMID 31091453]; ACTG1 (BioGRID) [PMID 31091453]; ACTL6A (BioGRID) [PMID 31091453]; ACTL6B (BioGRID) [PMID 31091453]; ACTMAP (BioGRID) [PMID 31091453]; ACTN1 (BioGRID) [PMID 31091453].
PLEKHA4 interacts with ACTN2 (BioGRID) [PMID 31091453]; ACTN4 (BioGRID) [PMID 31091453]; ACTR1A (BioGRID) [PMID 31091453]; ACTR1B (BioGRID) [PMID 31091453]; ACTR2 (BioGRID) [PMID 31091453]; ACTR3 (BioGRID) [PMID 31091453]; ACTR8 (BioGRID) [PMID 31091453]; ACYP2 (BioGRID) [PMID 31091453]; ADAR (BioGRID) [PMID 31091453]; ADD1 (BioGRID) [PMID 31091453]; ADD3 (BioGRID) [PMID 31091453]; ADGRE5 (BioGRID) [PMID 31091453]; ADGRL2 (BioGRID) [PMID 31091453]; ADISSP (BioGRID) [PMID 31091453]; ADNP (BioGRID) [PMID 31091453]; ADPGK (BioGRID) [PMID 31091453]; ADRM1 (BioGRID) [PMID 31091453]; ADSL (BioGRID) [PMID 31091453]; AFG2A (BioGRID) [PMID 31091453]; AFG3L2 (BioGRID) [PMID 31091453]; AGFG2 (BioGRID) [PMID 31091453]; AGK (BioGRID) [PMID 31091453]; AGO2 (BioGRID) [PMID 31091453]; AGPS (BioGRID) [PMID 31091453]; AHCY (BioGRID) [PMID 31091453].
PLEKHA4 interacts with AHNAK (BioGRID) [PMID 31091453]; AHSA1 (BioGRID) [PMID 31091453]; AIFM1 (BioGRID) [PMID 31091453]; AIMP1 (BioGRID) [PMID 31091453]; AIMP2 (BioGRID) [PMID 31091453]; AIP (BioGRID) [PMID 31091453]; AK1 (BioGRID) [PMID 31091453]; AK4 (BioGRID) [PMID 31091453]; AKAP1 (BioGRID) [PMID 31091453]; AKAP10 (BioGRID) [PMID 31091453]; AKAP12 (BioGRID) [PMID 31091453]; AKAP8 (BioGRID) [PMID 31091453]; AKAP8L (BioGRID) [PMID 31091453]; AKR7A2 (BioGRID) [PMID 31091453]; AKT1 (BioGRID) [PMID 31091453]; AKT2 (BioGRID) [PMID 31091453]; ALB (BioGRID) [PMID 31091453]; ALDH16A1 (BioGRID) [PMID 31091453]; ALDH18A1 (BioGRID) [PMID 31091453]; ALDH1A2 (BioGRID) [PMID 31091453]; ALDH1B1 (BioGRID) [PMID 31091453]; ALDH2 (BioGRID) [PMID 31091453]; ALDH3A2 (BioGRID) [PMID 31091453]; ALDH7A1 (BioGRID) [PMID 31091453]; ALDOA (BioGRID) [PMID 31091453].
PLEKHA4 interacts with ALG1 (BioGRID) [PMID 31091453]; ALG2 (BioGRID) [PMID 31091453]; ALG5 (BioGRID) [PMID 31091453]; ALYREF (BioGRID) [PMID 31091453]; ANAPC1 (BioGRID) [PMID 31091453]; ANAPC10 (BioGRID) [PMID 31091453]; ANAPC2 (BioGRID) [PMID 31091453]; ANAPC5 (BioGRID) [PMID 31091453]; ANAPC7 (BioGRID) [PMID 31091453]; ANKFY1 (BioGRID) [PMID 31091453]; ANKLE2 (BioGRID) [PMID 31091453]; ANKRD17 (BioGRID) [PMID 31091453]; ANKRD27 (BioGRID) [PMID 31091453]; ANKRD28 (BioGRID) [PMID 31091453]; ANXA11 (BioGRID) [PMID 31091453]; ANXA2 (BioGRID) [PMID 31091453]; AP1B1 (BioGRID) [PMID 31091453]; AP1G1 (BioGRID) [PMID 31091453]; AP2A1 (BioGRID) [PMID 31091453]; AP2A2 (BioGRID) [PMID 31091453]; AP2B1 (BioGRID) [PMID 31091453]; AP2M1 (BioGRID) [PMID 31091453]; AP3B1 (BioGRID) [PMID 31091453]; AP3B2 (BioGRID) [PMID 31091453]; AP3D1 (BioGRID) [PMID 31091453].
PLEKHA4 interacts with AP3M1 (BioGRID) [PMID 31091453]; AP3S1 (BioGRID) [PMID 31091453]; AP4B1 (BioGRID) [PMID 31091453]; AP4E1 (BioGRID) [PMID 31091453]; APBB1 (BioGRID) [PMID 31091453]; APOBEC3C (BioGRID) [PMID 31091453]; APOBEC3F (BioGRID) [PMID 31091453]; APOOL (BioGRID) [PMID 31091453]; APPL1 (BioGRID) [PMID 31091453]; APRT (BioGRID) [PMID 31091453]; APTX (BioGRID) [PMID 31091453]; AQR (BioGRID) [PMID 31091453]; ARAF (BioGRID) [PMID 31091453]; ARCN1 (BioGRID) [PMID 31091453]; ARF1 (BioGRID) [PMID 31091453]; ARF3 (BioGRID) [PMID 31091453]; ARF4 (BioGRID) [PMID 31091453]; ARF5 (BioGRID) [PMID 31091453]; ARF6 (BioGRID) [PMID 31091453]; ARFGEF1 (BioGRID) [PMID 31091453]; ARFGEF2 (BioGRID) [PMID 31091453]; ARFGEF3 (BioGRID) [PMID 31091453]; ARHGAP17 (BioGRID) [PMID 31091453]; ARHGAP39 (BioGRID) [PMID 31091453]; ARHGDIA (BioGRID) [PMID 31091453].
PLEKHA4 interacts with ARHGEF1 (BioGRID) [PMID 31091453]; ARHGEF12 (BioGRID) [PMID 31091453]; ARHGEF18 (BioGRID) [PMID 31091453]; ARHGEF2 (BioGRID) [PMID 31091453]; ARID1A (BioGRID) [PMID 31091453]; ARIH2 (BioGRID) [PMID 31091453]; ARL1 (BioGRID) [PMID 31091453]; ARL15 (BioGRID) [PMID 31091453]; ARL2 (BioGRID) [PMID 31091453]; ARL6IP5 (BioGRID) [PMID 31091453]; ARL8A (BioGRID) [PMID 31091453]; ARMC1 (BioGRID) [PMID 31091453]; ARMC6 (BioGRID) [PMID 31091453]; ARMCX2 (BioGRID) [PMID 31091453]; ARMCX3 (BioGRID) [PMID 31091453]; ARMT1 (BioGRID) [PMID 31091453]; ARPC3 (BioGRID) [PMID 31091453]; ARPC4 (BioGRID) [PMID 31091453]; ARRB2 (BioGRID) [PMID 31091453]; ASCC1 (BioGRID) [PMID 31091453]; ASCC2 (BioGRID) [PMID 31091453]; ASCC3 (BioGRID) [PMID 31091453]; ASNS (BioGRID) [PMID 31091453]; ASPH (BioGRID) [PMID 31091453]; ASRGL1 (BioGRID) [PMID 31091453].
PLEKHA4 interacts with ATAD1 (BioGRID) [PMID 31091453]; ATAD3A (BioGRID) [PMID 31091453]; ATAD3B (BioGRID) [PMID 31091453]; ATAD3C (BioGRID) [PMID 31091453]; ATAD5 (BioGRID) [PMID 31091453]; ATF1 (BioGRID) [PMID 31091453]; ATG2B (BioGRID) [PMID 31091453]; ATG4B (BioGRID) [PMID 31091453]; ATG9A (BioGRID) [PMID 31091453]; ATL1 (BioGRID) [PMID 31091453]; ATL2 (BioGRID) [PMID 31091453]; ATP13A1 (BioGRID) [PMID 31091453]; ATP13A3 (BioGRID) [PMID 31091453]; ATP1A1 (BioGRID) [PMID 31091453]; ATP1A3 (BioGRID) [PMID 31091453]; ATP1B1 (BioGRID) [PMID 31091453]; ATP1B3 (BioGRID) [PMID 31091453]; ATP23 (BioGRID) [PMID 31091453]; ATP2A2 (BioGRID) [PMID 31091453]; ATP2A3 (BioGRID) [PMID 31091453]; ATP2B1 (BioGRID) [PMID 31091453]; ATP2B4 (BioGRID) [PMID 31091453]; ATP2C1 (BioGRID) [PMID 31091453]; ATP5F1A (BioGRID) [PMID 31091453]; ATP5F1B (BioGRID) [PMID 31091453].
PLEKHA4 interacts with ATP5F1C (BioGRID) [PMID 31091453]; ATP5F1D (BioGRID) [PMID 31091453]; ATP5PB (BioGRID) [PMID 31091453]; ATP5PD (BioGRID) [PMID 31091453]; ATP5PO (BioGRID) [PMID 31091453]; ATP6AP2 (BioGRID) [PMID 31091453]; ATP6V0A1 (BioGRID) [PMID 31091453]; ATP6V0D1 (BioGRID) [PMID 31091453]; ATP6V1A (BioGRID) [PMID 31091453]; ATP6V1B2 (BioGRID) [PMID 31091453]; ATP6V1D (BioGRID) [PMID 31091453]; ATP6V1G1 (BioGRID) [PMID 31091453]; ATP6V1H (BioGRID) [PMID 31091453]; ATP7B (BioGRID) [PMID 31091453]; ATP9A (BioGRID) [PMID 31091453]; ATR (BioGRID) [PMID 31091453]; ATXN10 (BioGRID) [PMID 31091453]; ATXN2 (BioGRID) [PMID 31091453]; ATXN2L (BioGRID) [PMID 31091453]; ATXN7L3B (BioGRID) [PMID 31091453]; AUP1 (BioGRID) [PMID 31091453]; AURKA (BioGRID) [PMID 31091453]; AURKB (BioGRID) [PMID 31091453]; BABAM1 (BioGRID) [PMID 31091453]; BAG2 (BioGRID) [PMID 31091453].
PLEKHA4 interacts with BAZ1A (BioGRID) [PMID 31091453]; BAZ1B (BioGRID) [PMID 31091453]; BCAS2 (BioGRID) [PMID 31091453]; BCCIP (BioGRID) [PMID 31091453]; BCKDHA (BioGRID) [PMID 31091453]; BCLAF1 (BioGRID) [PMID 31091453]; BCR (BioGRID) [PMID 31091453]; BECN1 (BioGRID) [PMID 31091453]; BID (BioGRID) [PMID 31091453]; BIRC6 (BioGRID) [PMID 31091453]; BLM (BioGRID) [PMID 31091453]; BLTP2 (BioGRID) [PMID 31091453]; BLVRA (BioGRID) [PMID 31091453]; BMI1 (IntAct/BioGRID) [PMID 34316702]; BMP2K (BioGRID) [PMID 31091453]; BNIP1 (BioGRID) [PMID 31091453]; BOLA2 (BioGRID) [PMID 31091453]; BOLA2B (BioGRID) [PMID 31091453]; BOP1 (BioGRID) [PMID 31091453]; BPTF (BioGRID) [PMID 31091453]; BRAT1 (BioGRID) [PMID 31091453]; BRD1 (BioGRID) [PMID 31091453]; BRI3BP (BioGRID) [PMID 31091453]; BRIP1 (BioGRID) [PMID 31091453]; BRIX1 (BioGRID) [PMID 31091453].
PLEKHA4 interacts with BTAF1 (BioGRID) [PMID 31091453]; BUB1B (BioGRID) [PMID 31091453]; BUB3 (BioGRID) [PMID 31091453]; BUD31 (BioGRID) [PMID 31091453]; BYSL (BioGRID) [PMID 31091453]; BZW1 (BioGRID) [PMID 31091453]; BZW2 (BioGRID) [PMID 31091453]; C18orf21 (BioGRID) [PMID 31091453]; C19orf47 (BioGRID) [PMID 31091453]; C1QBP (BioGRID) [PMID 31091453]; C1orf198 (BioGRID) [PMID 31091453]; C1orf35 (BioGRID) [PMID 31091453]; C2CD5 (BioGRID) [PMID 31091453]; CABLES1 (BioGRID) [PMID 31091453]; CACNA1G (BioGRID) [PMID 31091453]; CACYBP (BioGRID) [PMID 31091453]; CAD (BioGRID) [PMID 31091453]; CALM1 (BioGRID) [PMID 31091453]; CALM2 (BioGRID) [PMID 31091453]; CALM3 (BioGRID) [PMID 31091453]; CALML3 (BioGRID) [PMID 31091453]; CAMK2B (BioGRID) [PMID 31091453]; CAMK2D (BioGRID) [PMID 31091453]; CAMK2G (BioGRID) [PMID 31091453]; CAMK4 (BioGRID) [PMID 31091453].
PLEKHA4 interacts with CAMKMT (BioGRID) [PMID 31091453]; CAMSAP3 (BioGRID) [PMID 31091453]; CAND1 (BioGRID) [PMID 31091453]; CAND2 (BioGRID) [PMID 31091453]; CANX (BioGRID) [PMID 31091453]; CAP1 (BioGRID) [PMID 31091453]; CAPZA1 (BioGRID) [PMID 31091453]; CAPZA2 (BioGRID) [PMID 31091453]; CAPZB (BioGRID) [PMID 31091453]; CARHSP1 (BioGRID) [PMID 31091453]; CARM1 (BioGRID) [PMID 31091453]; CARMIL1 (BioGRID) [PMID 31091453]; CARS1 (BioGRID) [PMID 31091453]; CARS2 (BioGRID) [PMID 31091453]; CASC3 (BioGRID) [PMID 31091453]; CASP14 (BioGRID) [PMID 31091453]; CASP8 (BioGRID) [PMID 31091453]; CAST (BioGRID) [PMID 31091453]; CAT (BioGRID) [PMID 31091453]; CBFB (BioGRID) [PMID 31091453]; CBLL1 (BioGRID) [PMID 31091453]; CBR1 (BioGRID) [PMID 31091453]; CBR3 (BioGRID) [PMID 31091453]; CBS (BioGRID) [PMID 31091453]; CBX1 (BioGRID) [PMID 31091453].
PLEKHA4 interacts with CBX3 (BioGRID) [PMID 31091453]; CBX4 (BioGRID) [PMID 31091453]; CCAR1 (BioGRID) [PMID 31091453]; CCAR2 (BioGRID) [PMID 31091453]; CCDC137 (BioGRID) [PMID 31091453]; CCDC47 (BioGRID) [PMID 31091453]; CCDC59 (BioGRID) [PMID 31091453]; CCDC85C (BioGRID) [PMID 31091453]; CCDC86 (BioGRID) [PMID 31091453]; CCM2L (BioGRID) [PMID 31091453]; CCNB1 (BioGRID) [PMID 31091453]; CCNB2 (BioGRID) [PMID 31091453]; CCNG1 (BioGRID) [PMID 21988832]; CCNT1 (BioGRID) [PMID 31091453]; CCP110 (BioGRID) [PMID 31091453]; CCT2 (BioGRID) [PMID 31091453]; CCT3 (BioGRID) [PMID 31091453]; CCT4 (BioGRID) [PMID 31091453]; CCT5 (BioGRID) [PMID 31091453]; CCT6A (BioGRID) [PMID 31091453]; CCT6B (BioGRID) [PMID 31091453]; CCT7 (BioGRID) [PMID 31091453]; CCT8 (BioGRID) [PMID 31091453]; CD2AP (BioGRID) [PMID 31091453]; CD2BP2 (BioGRID) [PMID 31091453].
PLEKHA4 interacts with CDC16 (BioGRID) [PMID 31091453]; CDC20 (BioGRID) [PMID 31091453]; CDC23 (BioGRID) [PMID 31091453]; CDC25C (BioGRID) [PMID 31091453]; CDC27 (BioGRID) [PMID 31091453]; CDC40 (BioGRID) [PMID 31091453]; CDC42 (BioGRID) [PMID 31091453]; CDC42BPA (BioGRID) [PMID 31091453]; CDC42BPB (BioGRID) [PMID 31091453]; CDC45 (BioGRID) [PMID 31091453]; CDC5L (BioGRID) [PMID 31091453]; CDC6 (BioGRID) [PMID 31091453]; CDC7 (BioGRID) [PMID 31091453]; CDC73 (BioGRID) [PMID 31091453]; CDCA8 (BioGRID) [PMID 31091453]; CDH2 (BioGRID) [PMID 31091453]; CDK1 (BioGRID) [PMID 31091453]; CDK11A (BioGRID) [PMID 31091453]; CDK12 (BioGRID) [PMID 31091453]; CDK16 (BioGRID) [PMID 31091453]; CDK2 (BioGRID) [PMID 31091453]; CDK5 (BioGRID) [PMID 31091453]; CDK5RAP1 (BioGRID) [PMID 31091453]; CDKAL1 (BioGRID) [PMID 31091453]; CDKN2A (BioGRID) [PMID 31091453].
PLEKHA4 interacts with CDKN2AIP (BioGRID) [PMID 31091453]; CDS2 (BioGRID) [PMID 31091453]; CDV3 (BioGRID) [PMID 31091453]; CEBPZ (BioGRID) [PMID 31091453]; CENPB (BioGRID) [PMID 31091453]; CENPV (BioGRID) [PMID 31091453]; CEP131 (BioGRID) [PMID 31091453]; CEP55 (BioGRID) [PMID 31091453]; CEP97 (BioGRID) [PMID 31091453]; CEPT1 (BioGRID) [PMID 31091453]; CERS2 (BioGRID) [PMID 31091453]; CFL1 (BioGRID) [PMID 31091453]; CFL2 (BioGRID) [PMID 31091453]; CHAF1B (BioGRID) [PMID 31091453]; CHAMP1 (BioGRID) [PMID 31091453]; CHCHD3 (BioGRID) [PMID 31091453]; CHCHD6 (BioGRID) [PMID 31091453]; CHD1 (BioGRID) [PMID 31091453]; CHD1L (BioGRID) [PMID 31091453]; CHD2 (BioGRID) [PMID 31091453]; CHD4 (BioGRID) [PMID 31091453]; CHD8 (BioGRID) [PMID 31091453]; CHEK1 (BioGRID) [PMID 31091453]; CHEK2 (BioGRID) [PMID 31091453]; CHERP (BioGRID) [PMID 31091453].
PLEKHA4 interacts with CHMP1A (BioGRID) [PMID 31091453]; CHMP2B (BioGRID) [PMID 31091453]; CHMP6 (BioGRID) [PMID 31091453]; CHORDC1 (BioGRID) [PMID 31091453]; CHTF18 (BioGRID) [PMID 31091453]; CHTOP (BioGRID) [PMID 31091453]; CIAO1 (BioGRID) [PMID 31091453]; CIAO2B (BioGRID) [PMID 31091453]; CIP2A (BioGRID) [PMID 31091453]; CISD1 (BioGRID) [PMID 31091453]; CIT (BioGRID) [PMID 31091453]; CKAP2 (BioGRID) [PMID 31091453]; CKAP4 (BioGRID) [PMID 31091453]; CKAP5 (BioGRID) [PMID 31091453]; CKB (BioGRID) [PMID 31091453]; CLASP1 (BioGRID) [PMID 31091453]; CLASP2 (BioGRID) [PMID 31091453]; CLINT1 (BioGRID) [PMID 31091453]; CLK3 (BioGRID) [PMID 31091453]; CLPB (BioGRID) [PMID 31091453]; CLPP (BioGRID) [PMID 31091453]; CLPTM1 (BioGRID) [PMID 31091453]; CLPTM1L (BioGRID) [PMID 31091453]; CLPX (BioGRID) [PMID 31091453]; CLRN1 (BioGRID) [PMID 31091453].
PLEKHA4 interacts with CLTA (BioGRID) [PMID 31091453]; CLTC (BioGRID) [PMID 31091453]; CLUH (BioGRID) [PMID 31091453]; CMBL (BioGRID) [PMID 31091453]; CMPK1 (BioGRID) [PMID 31091453]; CMSS1 (BioGRID) [PMID 31091453]; CNBP (BioGRID) [PMID 31091453]; CNDP2 (BioGRID) [PMID 31091453]; CNN2 (BioGRID) [PMID 31091453]; CNN3 (BioGRID) [PMID 31091453]; CNNM2 (BioGRID) [PMID 31091453]; CNNM3 (BioGRID) [PMID 31091453]; CNOT1 (BioGRID) [PMID 31091453]; CNOT11 (BioGRID) [PMID 31091453]; CNOT3 (BioGRID) [PMID 31091453]; CNOT8 (BioGRID) [PMID 31091453]; CNOT9 (BioGRID) [PMID 31091453]; CNP (BioGRID) [PMID 31091453]; COA8 (BioGRID) [PMID 31091453]; COASY (BioGRID) [PMID 31091453]; COG1 (BioGRID) [PMID 31091453]; COG2 (BioGRID) [PMID 31091453]; COG3 (BioGRID) [PMID 31091453]; COG4 (BioGRID) [PMID 31091453]; COG5 (BioGRID) [PMID 31091453].
PLEKHA4 interacts with COIL (BioGRID) [PMID 31091453]; COLGALT1 (BioGRID) [PMID 31091453]; COMMD2 (BioGRID) [PMID 31091453]; COMT (BioGRID) [PMID 31091453]; COMTD1 (BioGRID) [PMID 31091453]; COPA (BioGRID) [PMID 31091453]; COPB1 (BioGRID) [PMID 31091453]; COPB2 (BioGRID) [PMID 31091453]; COPE (BioGRID) [PMID 31091453]; COPG1 (BioGRID) [PMID 31091453]; COPG2 (BioGRID) [PMID 31091453]; COPS3 (BioGRID) [PMID 31091453]; COPS4 (BioGRID) [PMID 31091453]; COPS6 (BioGRID) [PMID 31091453]; COPS7A (BioGRID) [PMID 31091453]; COPS8 (BioGRID) [PMID 31091453]; COPZ1 (BioGRID) [PMID 31091453]; COQ5 (BioGRID) [PMID 31091453]; COQ6 (BioGRID) [PMID 31091453]; COQ8A (BioGRID) [PMID 31091453]; COQ8B (BioGRID) [PMID 31091453]; CORO1C (BioGRID) [PMID 31091453]; CORO7 (BioGRID) [PMID 31091453]; COX11 (BioGRID) [PMID 31091453]; COX15 (BioGRID) [PMID 31091453].
PLEKHA4 interacts with COX20 (BioGRID) [PMID 31091453]; COX5B (BioGRID) [PMID 31091453]; CPOX (BioGRID) [PMID 31091453]; CPS1 (BioGRID) [PMID 31091453]; CPSF1 (BioGRID) [PMID 31091453]; CPSF2 (BioGRID) [PMID 31091453]; CPSF3 (BioGRID) [PMID 31091453]; CPSF4 (BioGRID) [PMID 31091453]; CPSF7 (BioGRID) [PMID 31091453]; CRBN (BioGRID) [PMID 31091453]; CRKL (BioGRID) [PMID 31091453]; CRMP1 (BioGRID) [PMID 31091453]; CRNKL1 (BioGRID) [PMID 31091453]; CRTAP (BioGRID) [PMID 31091453]; CRTC3 (BioGRID) [PMID 31091453]; CS (BioGRID) [PMID 31091453]; CSDE1 (BioGRID) [PMID 31091453]; CSE1L (BioGRID) [PMID 31091453]; CSK (BioGRID) [PMID 31091453]; CSNK1D (BioGRID) [PMID 31091453]; CSNK1G3 (BioGRID) [PMID 31091453]; CSNK2A1 (BioGRID) [PMID 31091453]; CSNK2A2 (BioGRID) [PMID 31091453]; CSNK2B (BioGRID) [PMID 31091453]; CSRP1 (BioGRID) [PMID 31091453].
PLEKHA4 interacts with CSRP2 (BioGRID) [PMID 31091453]; CSTB (BioGRID) [PMID 31091453]; CSTF1 (BioGRID) [PMID 31091453]; CSTF2 (BioGRID) [PMID 31091453]; CSTF2T (BioGRID) [PMID 31091453]; CSTF3 (BioGRID) [PMID 31091453]; CTBP1 (BioGRID) [PMID 31091453]; CTBP2 (BioGRID) [PMID 31091453]; CTCF (BioGRID) [PMID 31091453]; CTCFL (BioGRID) [PMID 31091453]; CTDP1 (BioGRID) [PMID 31091453]; CTDSPL2 (BioGRID) [PMID 31091453]; CTNNA1 (BioGRID) [PMID 31091453]; CTNNA2 (BioGRID) [PMID 31091453]; CTNNB1 (BioGRID) [PMID 31091453]; CTNND1 (BioGRID) [PMID 31091453]; CTPS1 (BioGRID) [PMID 31091453]; CTPS2 (BioGRID) [PMID 31091453]; CTR9 (BioGRID) [PMID 31091453]; CTTN (BioGRID) [PMID 31091453]; CTU1 (BioGRID) [PMID 31091453]; CTU2 (BioGRID) [PMID 31091453]; CUL1 (BioGRID) [PMID 31091453]; CUL2 (BioGRID) [PMID 31091453]; CUL3 (BioGRID) [PMID 31091453].
PLEKHA4 interacts with CUL4A (BioGRID) [PMID 31091453]; CUL4B (BioGRID) [PMID 31091453]; CUL5 (BioGRID) [PMID 31091453]; CUL7 (BioGRID) [PMID 31091453]; CUX1 (BioGRID) [PMID 31091453]; CWC22 (BioGRID) [PMID 31091453]; CWF19L1 (BioGRID) [PMID 31091453]; CXCR6 (BioGRID) [PMID 31091453]; CYFIP1 (BioGRID) [PMID 31091453]; CYFIP2 (BioGRID) [PMID 31091453]; CYP20A1 (BioGRID) [PMID 31091453]; CYP4X1 (BioGRID) [PMID 31091453]; DAP3 (BioGRID) [PMID 31091453]; DAPK3 (BioGRID) [PMID 31091453]; DARS1 (BioGRID) [PMID 31091453]; DARS2 (BioGRID) [PMID 31091453]; DAZAP1 (BioGRID) [PMID 31091453]; DBNL (BioGRID) [PMID 31091453]; DCAF1 (BioGRID) [PMID 31091453]; DCAF13 (BioGRID) [PMID 31091453]; DCAF16 (BioGRID) [PMID 31091453]; DCAF7 (BioGRID) [PMID 31091453]; DCD (BioGRID) [PMID 31091453]; DCLK1 (BioGRID) [PMID 31091453]; DCP1A (BioGRID) [PMID 31091453].
PLEKHA4 interacts with DCP1B (BioGRID) [PMID 31091453]; DCP2 (BioGRID) [PMID 31091453]; DCTN1 (BioGRID) [PMID 31091453]; DCTN2 (BioGRID) [PMID 31091453]; DCTN4 (BioGRID) [PMID 31091453]; DCTN5 (BioGRID) [PMID 31091453]; DCTPP1 (BioGRID) [PMID 31091453]; DCXR (BioGRID) [PMID 31091453]; DDA1 (BioGRID) [PMID 31091453]; DDB1 (BioGRID) [PMID 31091453]; DDOST (BioGRID) [PMID 31091453]; DDX1 (BioGRID) [PMID 31091453]; DDX10 (BioGRID) [PMID 31091453]; DDX11 (BioGRID) [PMID 31091453]; DDX17 (BioGRID) [PMID 31091453]; DDX18 (BioGRID) [PMID 31091453]; DDX19A (BioGRID) [PMID 31091453]; DDX19B (BioGRID) [PMID 31091453]; DDX20 (BioGRID) [PMID 31091453]; DDX21 (BioGRID) [PMID 31091453]; DDX23 (BioGRID) [PMID 31091453]; DDX24 (BioGRID) [PMID 31091453]; DDX27 (BioGRID) [PMID 31091453]; DDX28 (BioGRID) [PMID 31091453]; DDX39A (BioGRID) [PMID 31091453, 32393512].
PLEKHA4 interacts with DDX3X (BioGRID) [PMID 31091453]; DDX3Y (BioGRID) [PMID 31091453]; DDX4 (BioGRID) [PMID 31091453]; DDX41 (BioGRID) [PMID 31091453]; DDX42 (BioGRID) [PMID 31091453]; DDX46 (BioGRID) [PMID 31091453]; DDX47 (BioGRID) [PMID 31091453]; DDX49 (BioGRID) [PMID 31091453]; DDX5 (BioGRID) [PMID 31091453]; DDX50 (BioGRID) [PMID 31091453]; DDX51 (BioGRID) [PMID 31091453]; DDX52 (BioGRID) [PMID 31091453]; DDX54 (BioGRID) [PMID 31091453]; DDX55 (BioGRID) [PMID 31091453]; DDX56 (BioGRID) [PMID 31091453]; DDX6 (BioGRID) [PMID 31091453]; DEK (BioGRID) [PMID 31091453]; DENND4A (BioGRID) [PMID 31091453]; DENND4C (BioGRID) [PMID 31091453]; DENND6A (BioGRID) [PMID 31091453]; DENR (BioGRID) [PMID 31091453]; DEPDC1B (BioGRID) [PMID 31091453]; DERL2 (BioGRID) [PMID 31091453]; DGKE (BioGRID) [PMID 31091453]; DHCR24 (BioGRID) [PMID 31091453].
PLEKHA4 interacts with DHCR7 (BioGRID) [PMID 31091453]; DHRS7B (BioGRID) [PMID 31091453]; DHX15 (BioGRID) [PMID 31091453]; DHX16 (BioGRID) [PMID 31091453]; DHX29 (BioGRID) [PMID 31091453]; DHX30 (BioGRID) [PMID 31091453]; DHX33 (BioGRID) [PMID 31091453]; DHX34 (BioGRID) [PMID 31091453]; DHX36 (BioGRID) [PMID 31091453]; DHX37 (BioGRID) [PMID 31091453]; DHX38 (BioGRID) [PMID 31091453]; DHX40 (BioGRID) [PMID 31091453]; DHX57 (BioGRID) [PMID 31091453]; DHX9 (BioGRID) [PMID 31091453]; DIAPH3 (BioGRID) [PMID 31091453]; DICER1 (BioGRID) [PMID 31091453]; DIDO1 (BioGRID) [PMID 31091453]; DIMT1 (BioGRID) [PMID 31091453]; DIPK2A (BioGRID) [PMID 31091453]; DIS3 (BioGRID) [PMID 31091453]; DLAT (BioGRID) [PMID 31091453]; DLD (BioGRID) [PMID 31091453]; DMAP1 (BioGRID) [PMID 31091453]; DMD (BioGRID) [PMID 31091453]; DMXL2 (BioGRID) [PMID 31091453].
PLEKHA4 interacts with DNAAF5 (BioGRID) [PMID 31091453]; DNAJA1 (BioGRID) [PMID 31091453]; DNAJA2 (BioGRID) [PMID 31091453]; DNAJA3 (BioGRID) [PMID 31091453]; DNAJB11 (BioGRID) [PMID 31091453]; DNAJB12 (BioGRID) [PMID 31091453]; DNAJB4 (BioGRID) [PMID 31091453]; DNAJB6 (BioGRID) [PMID 31091453]; DNAJB8 (BioGRID) [PMID 31091453]; DNAJC10 (BioGRID) [PMID 31091453]; DNAJC11 (BioGRID) [PMID 31091453]; DNAJC13 (BioGRID) [PMID 31091453]; DNAJC2 (BioGRID) [PMID 31091453]; DNAJC21 (BioGRID) [PMID 31091453]; DNAJC3 (BioGRID) [PMID 31091453]; DNAJC7 (BioGRID) [PMID 31091453]; DNM1 (BioGRID) [PMID 31091453]; DNM1L (BioGRID) [PMID 31091453]; DNM2 (BioGRID) [PMID 31091453]; DNMT1 (BioGRID) [PMID 31091453]; DNPEP (BioGRID) [PMID 31091453]; DNTTIP2 (BioGRID) [PMID 31091453]; DOCK11 (BioGRID) [PMID 31091453]; DOCK4 (BioGRID) [PMID 31091453]; DOCK9 (BioGRID) [PMID 31091453].
PLEKHA4 interacts with DOHH (BioGRID) [PMID 31091453]; DPCD (BioGRID) [PMID 31091453]; DPF2 (BioGRID) [PMID 31091453]; DPM1 (BioGRID) [PMID 31091453]; DPM3 (BioGRID) [PMID 31091453]; DPY19L3 (BioGRID) [PMID 31091453]; DPYS (BioGRID) [PMID 31091453]; DPYSL2 (BioGRID) [PMID 31091453]; DPYSL3 (BioGRID) [PMID 31091453]; DPYSL5 (BioGRID) [PMID 31091453]; DRG1 (BioGRID) [PMID 31091453]; DSG2 (BioGRID) [PMID 31091453]; DSP (BioGRID) [PMID 31091453]; DST (BioGRID) [PMID 31091453]; DSTN (BioGRID) [PMID 31091453]; DTL (BioGRID) [PMID 31091453]; DTNA (BioGRID) [PMID 31091453]; DTYMK (BioGRID) [PMID 31091453]; DUS1L (BioGRID) [PMID 31091453]; DUS3L (BioGRID) [PMID 31091453]; DUSP11 (BioGRID) [PMID 31091453]; DUSP3 (BioGRID) [PMID 31091453]; DUT (BioGRID) [PMID 31091453]; DVL2 (BioGRID) [PMID 31091453]; DYM (BioGRID) [PMID 31091453].
PLEKHA4 interacts with DYNC1H1 (BioGRID) [PMID 31091453]; DYNC1I2 (BioGRID) [PMID 31091453]; DYNC1LI1 (BioGRID) [PMID 31091453]; DYNC1LI2 (BioGRID) [PMID 31091453]; DYNC2H1 (BioGRID) [PMID 31091453]; DYNC2I1 (BioGRID) [PMID 31091453]; DYNC2LI1 (BioGRID) [PMID 31091453]; DYNLL1 (BioGRID) [PMID 31091453]; DYNLRB2 (BioGRID) [PMID 31091453]; DYRK1A (BioGRID) [PMID 31091453]; EARS2 (BioGRID) [PMID 31091453]; ECHDC1 (BioGRID) [PMID 31091453]; ECHS1 (BioGRID) [PMID 31091453]; ECI1 (BioGRID) [PMID 31091453]; ECI2 (BioGRID) [PMID 31091453]; ECPAS (BioGRID) [PMID 31091453]; ECSIT (BioGRID) [PMID 31091453]; ECT2 (BioGRID) [PMID 31091453]; EDC3 (BioGRID) [PMID 31091453]; EDC4 (BioGRID) [PMID 31091453]; EDRF1 (BioGRID) [PMID 31091453]; EEA1 (BioGRID) [PMID 31091453]; EED (BioGRID) [PMID 31091453]; EEF1A1 (BioGRID) [PMID 31091453]; EEF1A2 (BioGRID) [PMID 31091453].
PLEKHA4 interacts with EEF1D (BioGRID) [PMID 31091453]; EEF1E1 (BioGRID) [PMID 31091453]; EEF1G (IntAct/BioGRID/HPRD) [PMID 16169070]; EEF2 (BioGRID) [PMID 31091453]; EEFSEC (BioGRID) [PMID 31091453]; EFHD2 (BioGRID) [PMID 31091453]; EFL1 (BioGRID) [PMID 31091453]; EFTUD2 (BioGRID) [PMID 31091453]; EGLN1 (BioGRID) [PMID 31091453]; EHD1 (BioGRID) [PMID 31091453]; EHD3 (BioGRID) [PMID 31091453]; EHD4 (BioGRID) [PMID 31091453]; EHHADH (BioGRID) [PMID 31091453]; EI24 (BioGRID) [PMID 31091453]; EIF1AY (BioGRID) [PMID 31091453]; EIF2A (BioGRID) [PMID 31091453]; EIF2AK2 (BioGRID) [PMID 31091453]; EIF2AK4 (BioGRID) [PMID 31091453]; EIF2B1 (BioGRID) [PMID 31091453]; EIF2B2 (BioGRID) [PMID 31091453]; EIF2B3 (BioGRID) [PMID 31091453]; EIF2B4 (BioGRID) [PMID 31091453]; EIF2B5 (BioGRID) [PMID 31091453]; EIF2S1 (BioGRID) [PMID 31091453]; EIF2S2 (BioGRID) [PMID 31091453].
PLEKHA4 interacts with EIF2S3 (BioGRID) [PMID 31091453]; EIF3A (BioGRID) [PMID 31091453]; EIF3B (BioGRID) [PMID 31091453]; EIF3D (BioGRID) [PMID 31091453]; EIF3E (BioGRID) [PMID 31091453]; EIF3F (BioGRID) [PMID 31091453]; EIF3G (BioGRID) [PMID 31091453]; EIF3H (BioGRID) [PMID 31091453]; EIF3I (BioGRID) [PMID 31091453]; EIF3K (BioGRID) [PMID 31091453]; EIF3L (BioGRID) [PMID 31091453]; EIF3M (BioGRID) [PMID 31091453]; EIF4A1 (BioGRID) [PMID 31091453]; EIF4A3 (BioGRID) [PMID 31091453]; EIF4B (BioGRID) [PMID 31091453]; EIF4E (BioGRID) [PMID 31091453]; EIF4E2 (BioGRID) [PMID 31091453]; EIF4G1 (BioGRID) [PMID 31091453]; EIF4G2 (BioGRID) [PMID 31091453]; EIF4G3 (BioGRID) [PMID 31091453]; EIF5 (BioGRID) [PMID 31091453]; EIF5A (BioGRID) [PMID 31091453]; EIF6 (BioGRID) [PMID 31091453]; ELAC2 (BioGRID) [PMID 31091453]; ELAVL1 (BioGRID) [PMID 31091453].
PLEKHA4 interacts with ELMO2 (BioGRID) [PMID 31091453]; ELOA (BioGRID) [PMID 31091453]; ELOB (BioGRID) [PMID 31091453]; ELOC (BioGRID) [PMID 31091453]; ELOVL1 (BioGRID) [PMID 31091453]; ELP1 (BioGRID) [PMID 31091453]; ELP3 (BioGRID) [PMID 31091453]; EMC1 (BioGRID) [PMID 31091453]; EMC2 (BioGRID) [PMID 31091453]; EMC3 (BioGRID) [PMID 31091453]; EMC4 (BioGRID) [PMID 31091453]; EMC7 (BioGRID) [PMID 31091453]; EMD (BioGRID) [PMID 31091453]; ENDOD1 (BioGRID) [PMID 31091453]; ENO1 (BioGRID) [PMID 31091453]; ENO3 (BioGRID) [PMID 31091453]; ENPP1 (BioGRID) [PMID 31091453]; EP400 (BioGRID) [PMID 31091453]; EPB41 (BioGRID) [PMID 31091453]; EPB41L2 (BioGRID) [PMID 31091453]; EPB41L3 (BioGRID) [PMID 31091453]; EPB41L5 (BioGRID) [PMID 31091453]; EPM2AIP1 (BioGRID) [PMID 31091453]; EPPK1 (BioGRID) [PMID 31091453]; EPRS1 (BioGRID) [PMID 31091453].